# contraceptive

Organism: Homo sapiens
Source: Harmonizome dataset GeneRIF Biological Term Annotations
Set type: biological term
Association: gene-biological term associations from literature-supported statements describing functions of genes
Measurement: association by literature curation

Genes (39):
ACE, ADAMTS13, AGT, AMH, BRCA1, BRCA2, CPB2, CRP, CXCL12, CXCR4, CYP17A1, CYP2A6, CYP3A4, EPPIN, ERCC2, ESR2, F2, F5, FGFR2, FST, GHRL, HOXA10, IL11, IL6, ITGAV,
ITGB3, LDLR, LEPQTL1, LIF, MSH6, NPPB, PROC, PTGS2, SEMG1, SHBG, SPP1, SREBF2, VCAM1, XPNPEP1
